Phenotype: decreased proteolysis during meiotic cell cycle
Species: Schizosaccharomyces pombe
Database: PomBase single-locus phenotype annotations
Description: A cellular process phenotype in which the occurrence of hydrolysis of peptide bonds within a protein is decreased during the meiotic cell cycle. All proteolysis may be affected, or only cleavage of specific proteins, or even specific sites within specific proteins.
Identifier: FYPO:0006528
Synonyms: decreased peptidolysis during meiotic cell cycle; reduced proteolysis during meiotic cell cycle
Parent terms: is a decreased proteolysis

Genes whose perturbation gives this phenotype (1):
- rec8 (meiotic cohesin complex kleisin subunit Rec8): rec8-7A (amino_acid_mutation, Not assayed or wild type, Western blot assay) PMID:20383139
